# PD231885

Organism: Homo sapiens
Source: Probes & Drugs

Targets (4):
- CYP2C9 (cytochrome P450 family 2 subfamily C member 9): biochemical pActivity 6.0
- MEN1 (menin 1): biochemical pActivity 5.35
- CYP3A4 (cytochrome P450 family 3 subfamily A member 4): biochemical pActivity 5.45
- KMT2A (lysine methyltransferase 2A): biochemical pActivity 5.35
